beta,beta-carotene-9',10'-cleaving oxygenase activity
Xenopus laevis, Gene Ontology annotations

Catalysis of the reaction: beta-carotene + O2 = 10'-apo-beta-carotenal + beta-ionone.

Identifier: GO:0102076
Parent terms: is a oxidoreductase activity, acting on single donors with incorporation of molecular oxygen, incorporation of two atoms of oxygen
Aspect: molecular function
Evidence codes: IEA electronic annotation

Genes annotated directly (1):
- bco2.L (beta-carotene oxygenase 2 L homeolog): enables, IEA
